Compound: CAFFEINE
Species: Homo sapiens
Database: DGIdb

Targets (33):
- RYR1 (ryanodine receptor 1): activator; GuideToPharmacology
- OGG1 (8-oxoguanine DNA glycosylase): NCI
- GRM1 (glutamate metabotropic receptor 1): NCI
- ADORA3 (adenosine A3 receptor): inhibitor; ChEMBL, GuideToPharmacology
- SHH (sonic hedgehog signaling molecule): NCI
- IL2RA (interleukin 2 receptor subunit alpha): NCI
- VDR (vitamin D receptor): NCI
- MYO9B (myosin IXB): NCI
- ADORA2A (adenosine A2a receptor): inhibitor; ChEMBL, GuideToPharmacology, TEND, TTD, TdgClinicalTrial
- CYP2C9 (cytochrome P450 family 2 subfamily C member 9): DTC
- ITPR1 (inositol 1,4,5-trisphosphate receptor type 1): inhibitor; GuideToPharmacology
- TOP1 (DNA topoisomerase I): NCI
- NAT2 (N-acetyltransferase 2): PharmGKB
- AR (androgen receptor): DTC
- NOS1 (nitric oxide synthase 1): NCI
- ADORA2B (adenosine A2b receptor): inhibitor; ChEMBL, GuideToPharmacology
- ADORA1 (adenosine A1 receptor): inhibitor; ChEMBL, GuideToPharmacology, PharmGKB, TEND, TTD, TdgClinicalTrial
- GFAP (glial fibrillary acidic protein): NCI
- CYP2A6 (cytochrome P450 family 2 subfamily A member 6): PharmGKB
- RYR3 (ryanodine receptor 3): activator; GuideToPharmacology
- CYP2C19 (cytochrome P450 family 2 subfamily C member 19): DTC
- FGF2 (fibroblast growth factor 2): NCI
- TRPC1 (transient receptor potential cation channel subfamily C member 1): NCI
- PTGER1 (prostaglandin E receptor 1): NCI
- LPAR2 (lysophosphatidic acid receptor 2): NCI
- RYR2 (ryanodine receptor 2): activator; GuideToPharmacology
- CYP2D6 (cytochrome P450 family 2 subfamily D member 6 (gene/pseudogene)): DTC
- CYP1A2 (cytochrome P450 family 1 subfamily A member 2): DTC
- PDE4B (phosphodiesterase 4B): TEND, TdgClinicalTrial
- DRD2 (dopamine receptor D2): PharmGKB
- CACNA1S (calcium voltage-gated channel subunit alpha1 S): PharmGKB
- CAMK2B (calcium/calmodulin dependent protein kinase II beta): NCI
- CYP3A4 (cytochrome P450 family 3 subfamily A member 4): DTC
